# Mulibrey nanism

Organism: Homo sapiens
Source: Orphanet rare diseases and associated genes

A rare developmental defect during embryogenesis characterized by growth delay and multiorgan manifestations.

Associated genes (1):
- TRIM37 (tripartite motif containing 37): disease-causing germline mutation(s), PMID:19347900

Identifier: ORPHA:2576
Parent terms: is a Malformation syndrome with short stature; is a Genetic malformation syndrome with short stature
